Spontaneous Fractures
Rattus norvegicus, Rat Genome Database disease ontology annotations

Fractures occurring as a result of disease of a bone or from some undiscoverable cause, and not due to trauma. (Dorland, 27th ed)

Identifier: DOID:9005827
Synonyms: Pathological Fracture; Pathological Fractures; Pathologic Fracture; Pathologic Fractures; Spontaneous Fracture
Parent terms: is a Bone Fractures
Evidence codes: ISO sequence orthology

Genes annotated directly (5):
- Agxt (alanine--glyoxylate aminotransferase): ISO from ClinVar PMID:25741868
- Col1a1 (collagen type I alpha 1 chain): ISO from ClinVar PMID:25741868
- Klhl40 (kelch-like family member 40): ISO from ClinVar PMID:23746549
- Mc4r (melanocortin 4 receptor): ISO from ClinVar PMID:10199800
- Ugp2 (UDP-glucose pyrophosphorylase 2): ISO from ClinVar PMID:25741868
